Organism: Caenorhabditis elegans
Source: Alliance of Genome Resources curated wild-type expression

Genes expressed here (57):
- ace-2 (Carboxylic ester hydrolase): (Nematoda Life Stage, in situ reporter) PMID:26705699
- acr-15 (Acetylcholine receptor subunit alpha-type acr-15): (Nematoda Life Stage, in situ reporter) PMID:17081982
- add-1 (Adducin-related protein 1;Class II aldolase/adducin N-terminal domain-containing protein): (Nematoda Life Stage, in situ reporter) PMID:22307086
- cam-1 (Tyrosine-protein kinase receptor cam-1): (Nematoda Life Stage, in situ reporter) PMID:10556063
- ceh-100 (Homeobox domain-containing protein): (L4 larva Ce, expression assay) PMID:32814896
- ceh-18 (Homeobox protein ceh-18;POU domain protein): (L4 larva Ce, in situ reporter) PMID:32814896
- ceh-21 (Homeobox protein ceh-21): (L4 larva Ce, in situ reporter) PMID:32814896
- ceh-30 (Homeobox protein ceh-30): (L4 larva Ce, in situ reporter) PMID:32814896
- ceh-31 (Homeobox protein ceh-31): (L4 larva Ce, in situ reporter) PMID:32814896
- ceh-38 (Homeobox protein ceh-38;One cut domain family member): (L4 larva Ce, in situ reporter) PMID:32814896
- ceh-39 (Homeobox protein ceh-39): (L4 larva Ce, in situ reporter) PMID:32814896
- ceh-41 (Homeobox domain-containing protein): (L4 larva Ce, in situ reporter) PMID:32814896
- ceh-44 (Homeobox protein cut-like ceh-44): (L4 larva Ce, expression assay) PMID:32814896
- ceh-48 (One cut domain family member): (L4 larva Ce, in situ reporter) PMID:32814896
- ceh-58 (Homeobox domain-containing protein): (L4 larva Ce, expression assay) PMID:32814896
- ceh-74 (Homeobox domain-containing protein): (L4 larva Ce, in situ reporter) PMID:32814896
- ceh-82 (Homeobox domain-containing protein): (L4 larva Ce, in situ reporter) PMID:32814896
- ceh-88 (Homeobox domain-containing protein): (L4 larva Ce, in situ reporter) PMID:32814896
- ceh-89 (Homeodomain-only protein): (L4 larva Ce, expression assay) PMID:32814896
- cho-1 (High-affinity choline transporter 1): (Nematoda Life Stage, in situ reporter) PMID:26705699
- dkf-1 (Serine/threonine-protein kinase dkf-1): (Nematoda Life Stage, in situ reporter) PMID:16613841
- dop-2 (Dopamine receptor 2): (Nematoda Life Stage, in situ reporter) PMID:33378642
- dop-6 (G-protein coupled receptors family 1 profile domain-containing protein): (Nematoda Life Stage, in situ reporter) PMID:33378642
- egl-3 (Neuroendocrine convertase 2): (Nematoda Life Stage, immunohistochemistry) PMID:11717360
- exc-7 (RRM domain-containing protein): (newly molted young adult hermaphrodite Ce, expression assay) PMID:32550450
- fax-1 (Nuclear hormone receptor family member fax-1): (Nematoda Life Stage, immunohistochemistry) PMID:16183052
- glr-1 (Glutamate receptor 1): (Nematoda Life Stage, in situ reporter) PMID:11222641; (Nematoda Life Stage, in situ reporter) PMID:7477293
- glr-4 (GLutamate Receptor family (AMPA)): (Nematoda Life Stage, in situ reporter) PMID:33378642
- glr-5 (GLutamate Receptor family (AMPA)): (Nematoda Life Stage, in situ reporter) PMID:11222641
- gnrr-6 (G-protein coupled receptors family 1 profile domain-containing protein): (Nematoda Life Stage, in situ reporter) PMID:32555288
- grk-2 (G protein-coupled receptor kinase 2): (Nematoda Life Stage, in situ reporter) PMID:28968387
- inx-19 (Innexin-19): (Nematoda Life Stage, in situ reporter) PMID:19621339
- kel-8 (BACK domain-containing protein;BTB domain-containing protein;Kelch-like protein 8): (Nematoda Life Stage, in situ reporter) PMID:16394099
- lgc-55 (Ligand-Gated ion Channel): (Nematoda Life Stage, in situ reporter) PMID:19477154; (Nematoda Life Stage, in situ reporter) PMID:26348462
- lgc-58 (Ligand-Gated ion Channel): (Nematoda Life Stage, in situ reporter)
- lim-7 (LIM/homeobox protein lim-7): (L4 larva Ce, in situ reporter) PMID:32814896
- lin-41 (Protein lin-41): (Nematoda Life Stage, expression assay) PMID:35622497
- lite-1 (High-energy light unresponsive protein 1): (Nematoda Life Stage, in situ reporter) PMID:25640076
- ncam-1 (NCAM (neural cell adhesion molecule) homolog): (Nematoda Life Stage, in situ reporter) PMID:19341471
- nmr-1 (LITAF domain-containing protein): (Nematoda Life Stage, in situ reporter) PMID:33378642
- pdf-1 (Pigment dispersing factor homolog pdf-1): (Nematoda Life Stage, in situ reporter) PMID:33378642; (Nematoda Life Stage, in situ reporter) PMID:23143519
- pef-1 (Serine/threonine-protein phosphatase with EF-hands pef-1): (Nematoda Life Stage, in situ reporter) PMID:11312268
- rab-6.1 (Ras-related protein rab-6.1): (Nematoda Life Stage, in situ reporter) PMID:26891225
- rig-1 (neuRonal IGCAM): (Nematoda Life Stage, in situ reporter) PMID:19341471
- rig-6 (Contactin rig-6): (Nematoda Life Stage, in situ reporter) PMID:19341471
- sax-3 (Protein sax-3): (Nematoda Life Stage, in situ reporter) PMID:9458046; (Nematoda Life Stage, in situ reporter) PMID:33378642
- sra-11 (Serpentine receptor class alpha-11): (Nematoda Life Stage, in situ reporter) PMID:33378642; (Nematoda Life Stage, in situ reporter) PMID:19477154; 3 more
- twk-40 (Potassium channel domain-containing protein): (Nematoda Life Stage, in situ reporter) PMID:35482723
- unc-17 (Vesicular acetylcholine transporter unc-17): (Nematoda Life Stage, in situ reporter) PMID:26705699
- unc-3 (Transcription factor unc-3): (Nematoda Life Stage, in situ reporter) PMID:26705699
- unc-42 (Homeobox protein unc-42): (L4 larva Ce, expression assay) PMID:32814896; (Nematoda Life Stage, expression assay) PMID:34165428; 1 more
- unc-46 (Lysosome-associated membrane glycoprotein 5): (Nematoda Life Stage, in situ reporter) PMID:27740909
- unc-6 (Netrin unc-6): (Nematoda Life Stage, in situ reporter) PMID:8562088
- unc-7 (Innexin;Innexin unc-7): (Nematoda Life Stage, in situ reporter) PMID:19621339
- unc-8 (Degenerin unc-8): (Nematoda Life Stage, in situ reporter) PMID:9010209
- unc-80 (Protein unc-80): (Nematoda Life Stage, in situ reporter) PMID:35482723
- zag-1 (Zinc finger E-box-binding homeobox protein zag-1): (Nematoda Life Stage, in situ reporter) PMID:30291162

Structure: AVBL
Ventral cord interneuron, synapses onto VB and DB motor neurons; formerly called beta.
Identifier: WBbt:0003868
Parent terms: is a lateral ganglion left neuron; is a AVB; is a head neuron; is a embryonic cell
